DNA replication
Rattus norvegicus, Gene Ontology annotations

The cellular metabolic process in which a cell duplicates one or more molecules of DNA. DNA replication begins when specific sequences, known as origins of replication, are recognized and bound by the origin recognition complex, and ends when the original DNA molecule has been completely duplicated and the copies topologically separated. The unit of replication usually corresponds to the genome of the cell, an organelle, or a virus. The template for replication can either be an existing DNA molecule or RNA.

Identifier: GO:0006260
Parent terms: is a DNA metabolic process
Child terms with annotated genes: DNA-templated DNA replication (122); DNA damage tolerance (33); DNA replication, removal of RNA primer (2); DNA synthesis involved in DNA replication (26)
Aspect: biological process
Evidence codes: IBA biological aspect of ancestor; IDA direct assay; IEA electronic annotation; IMP mutant phenotype; ISO sequence orthology; ISS sequence or structural similarity; NAS non-traceable author statement; TAS traceable author statement

Genes annotated directly (26):
- Rpa3 (replication protein A3): involved in, IEA; IBA; ISO
- Orc4 (origin recognition complex, subunit 4): acts upstream of or within, ISO | involved in, IEA
- Rpa3l1 (replication protein A3 like 1): involved in, IEA; IBA
- Top1 (DNA topoisomerase I): acts upstream of or within, ISO | involved in, IBA
- Mcm7 (minichromosome maintenance complex component 7): acts upstream of or within, ISO | involved in, TAS PMID:12677008; IEA; ISO
- Grwd1 (glutamate-rich WD repeat containing 1): involved in, ISS; ISO
- Zpr1 (ZPR1 zinc finger): acts upstream of or within positive effect, ISO | involved in, IEA
- Top1mt (DNA topoisomerase I mitochondrial): involved in, IBA
- Prim2 (DNA primase subunit 2): involved in, NAS PMID:11536367
- Adra2a (adrenoceptor alpha 2A): involved in, IMP PMID:15351511
- Fen1 (flap structure-specific endonuclease 1): acts upstream of or within, ISO | involved in, IBA
- Wrn (WRN RecQ like helicase): acts upstream of or within, ISO | involved in, IEA; IBA; ISO
- Pola2 (DNA polymerase alpha 2, accessory subunit): acts upstream of or within, ISO | involved in, TAS PMID:11536367; IMP PMID:7503737; IEA
- Blm (BLM RecQ like helicase): involved in, IEA; IBA; ISO
- Pclaf (PCNA clamp associated factor): involved in, ISS; ISO
- Pold1 (DNA polymerase delta 1, catalytic subunit): involved in, IDA PMID:10541966; ISO
- Rpa2 (replication protein A2): involved in, IEA; ISS; IBA; ISO
- Recql5 (RecQ like helicase 5): involved in, ISS; IBA; ISO
- Ssbp1 (single stranded DNA binding protein 1): involved in, IEA; IBA
- Pold2 (DNA polymerase delta 2, accessory subunit): involved in, IDA PMID:10541966; IEA
- Pola1 (DNA polymerase alpha 1, catalytic subunit): acts upstream of or within, ISO | involved in, IMP PMID:7503737; IMP PMID:8576284; IEA; ISS; 1 more
- Twnk (twinkle mtDNA helicase): acts upstream of or within, ISO | involved in, IEA
- Dna2 (DNA replication helicase/nuclease 2): involved in, ISS
- Slc25a16 (solute carrier family 25 member 16): involved in, ISS
- Btc (betacellulin): involved in, TAS PMID:14988244
- Recql (RecQ like helicase): involved in, IBA; IEA

Genes annotated directly: involved in, ISO (6):
- Shmt1 (serine hydroxymethyltransferase 1)
- Tbrg1 (transforming growth factor beta regulator 1)
- Fam111a (FAM111 trypsin like peptidase A)
- Gins4 (GINS complex subunit 4)
- Tyms (thymidylate synthetase)
- Dhfr (dihydrofolate reductase)

Genes annotated directly: involved in, IEA; ISO (17):
Afg2a Afg2b Airim Cdc45 Cinp Donson Gins2 Gmnc Helb Kin Mcm3 Mcm5 Pole Recql4 Rfc3 Rpa1 Upf1

Genes annotated directly: acts upstream of or within, ISO | involved in, IEA; ISO (5):
- Mcm6 (minichromosome maintenance complex component 6)
- Gins3 (GINS complex subunit 3)
- Gins1 (GINS complex subunit 1)
- Mcm2 (minichromosome maintenance complex component 2)
- Mcm4 (minichromosome maintenance complex component 4)

Genes annotated directly: involved in, IEA (24):
Wrnip1, Ticrr, Nfib, Pold4, Rfc1, Rfc4, Orc5, Rtel1, Nfix, Pole2, Haus3, Orc6, Orc2, Rfc2, Polq, Polg, Rfc5, Nfic, Orc3, Slx4, Poln, Atr, Mcm10, Pold3

Genes annotated directly: acts upstream of or within, ISO (6):
- Trex1 (three prime repair exonuclease 1)
- Fhit (fragile histidine triad diadenosine triphosphatase)
- E4f1 (E4F transcription factor 1)
- Lig1 (DNA ligase 1)
- Dnajc2 (DnaJ heat shock protein family (Hsp40) member C2)
- Sin3a (SIN3 transcription regulator family member A)

Shown not to apply (2):
- Mcm8 (minichromosome maintenance 8 homologous recombination repair factor): involved in, ISO
- Mcm9 (minichromosome maintenance 9 homologous recombination repair factor)

Further genes annotated to more specific terms (96):
- Aktip (AKT interacting protein)
- Asf1a (anti-silencing function 1A histone chaperone)
- Atad5 (ATPase family, AAA domain containing 5)
- Atrx (ATRX, chromatin remodeler)
- Baz1a (bromodomain adjacent to zinc finger domain, 1A)
- Bod1l1 (biorientation of chromosomes in cell division 1-like 1)
- Brca1 (BRCA1, DNA repair associated)
- Brca2 (BRCA2, DNA repair associated)
- Carm1 (coactivator-associated arginine methyltransferase 1)
- Ccne1 (cyclin E1)
- Ccne2 (cyclin E2)
- Cdc6 (cell division cycle 6)
- Cdk2 (cyclin dependent kinase 2)
- Cdk9 (cyclin-dependent kinase 9)
- Cdt1 (chromatin licensing and DNA replication factor 1)
- Cenpx (centromere protein X)
- Ddx11 (DEAD/H-box helicase 11)
- Dnaja3 (DnaJ heat shock protein family (Hsp40) member A3)
- Dtl (denticleless E3 ubiquitin protein ligase adapter)
- Eme1 (essential meiotic structure-specific endonuclease 1)
- Eme2 (essential meiotic structure-specific endonuclease subunit 2)
- Etaa1 (ETAA1 activator of ATR kinase)
- Exd2 (exonuclease 3'-5' domain containing 2)
- Exo1 (exonuclease 1)
- Faap20 (FA core complex associated protein 20)
- Fam111al1 (FAM111 trypsin like peptidase A like 1)
- Fancm (FA complementation group M)
- Fbh1 (F-box DNA helicase 1)
- Gen1 (GEN1 structure-specific endonuclease)
- Hltf (helicase-like transcription factor)
- Khdc3 (KH domain containing 3, subcortical maternal complex member)
- LOC100363428 (PCNA-associated factor-like)
- LOC120094818 (TIMELESS-interacting protein-like)
- LOC134479640 (DNA primase small subunit)
- LOC134486336 (ewing's tumor-associated antigen 1 homolog)
- Mad2l2 (mitotic arrest deficient 2 like 2)
- Mcm9 (minichromosome maintenance 9 homologous recombination repair factor)
- Mcmbp (minichromosome maintenance complex binding protein)
- Mgme1 (mitochondrial genome maintenance exonuclease 1)
- Mms22l (MMS22-like, DNA repair protein)
- Mre11 (MRE11 double strand break repair nuclease)
- Msh2 (mutS homolog 2)
- Mus81 (MUS81 structure-specific endonuclease subunit)
- Nbn (nibrin)
- Nucks1 (nuclear casein kinase and cyclin-dependent kinase substrate 1)
- Ooep (oocyte expressed protein)
- Orc1 (origin recognition complex, subunit 1)
- Parp1 (poly (ADP-ribose) polymerase 1)
- Parp10 (poly (ADP-ribose) polymerase family, member 10)
- Pcna (proliferating cell nuclear antigen)
- Poldip2 (DNA polymerase delta interacting protein 2)
- Pole3 (DNA polymerase epsilon 3, accessory subunit)
- Pole4 (DNA polymerase epsilon 4, accessory subunit)
- Pole4l1 (DNA polymerase epsilon 4, accessory subunit like 1)
- Polg2 (DNA polymerase gamma 2, accessory subunit)
- Polh (DNA polymerase eta)
- Poli (DNA polymerase iota)
- Polk (DNA polymerase kappa)
- Prim1 (DNA primase subunit 1)
- Primpol (primase and DNA directed polymerase)
- Rad18 (RAD18 E3 ubiquitin protein ligase)
- Rad50 (RAD50 double strand break repair protein)
- Rad51 (RAD51 recombinase)
- Rad51c (RAD51 paralog C)
- Rbbp8 (RB binding protein 8, endonuclease)
- Rev1 (REV1, DNA directed polymerase)
- Rev3l (REV3 like, DNA directed polymerase zeta catalytic subunit)
- Rfwd3 (ring finger and WD repeat domain 3)
- Rnaseh1 (ribonuclease H1)
- Rnaseh2a (ribonuclease H2, subunit A)
- Rrm1 (ribonucleotide reductase catalytic subunit M1)
- Rrm2b (ribonucleotide reductase regulatory TP53 inducible subunit M2B)
- Samhd1 (SAM and HD domain containing deoxynucleoside triphosphate triphosphohydrolase 1)
- Setmar (SET and mariner transposase domain methyltransferase)
- Slfn9 (schlafen family member 9)
- Smarcal1 (SNF2 related chromatin remodeling annealing helicase 1)
- Sprtn (SprT-like N-terminal domain)
- Timeless (timeless circadian regulator)
- Tipin (timeless interacting protein)
- Tipinl1 (TIMELESS interacting protein like 1)
- Tk1 (thymidine kinase 1)
- Tk2 (thymidine kinase 2)
- Tonsl (tonsoku-like, DNA repair protein)
- Traip (TRAF-interacting protein)
- Ube2b (ubiquitin-conjugating enzyme E2B)
- Ube2n (ubiquitin-conjugating enzyme E2N)
- Ube2v1 (ubiquitin conjugating enzyme E2 V1)
- Ube2v1l1 (ubiquitin conjugating enzyme E2 V1 like 1)
- Ube2v2 (ubiquitin conjugating enzyme E2 V2)
- Vcp (valosin-containing protein)
- Wdhd1 (WD repeat and HMG-box DNA binding protein 1)
- Wdr18 (WD repeat domain 18)
- Xrcc3 (X-ray repair cross complementing 3)
- Zbtb1 (zinc finger and BTB domain containing 1)
- Zfp830 (zinc finger protein 830)
- Zranb3 (zinc finger RANBP2-type containing 3)
